# siroheme biosynthesis

Organism: Saccharomyces cerevisiae
Source: YeastCyc, ConsensusPathDB

Genes (2):
- MET1 (uroporphyrinogen-III C-methyltransferase)
- MET8 (bifunctional precorrin-2 dehydrogenase/sirohydrochlorin ferrochelatase MET8)
